Organism: Homo sapiens
Source: Enrichr library Virus-Host PPI P-HIPSTer 2020
Set type: human proteins that interact, or are predicted to interact, with a virus or viral protein
Resource: http://phipster.org/

Genes (32):
- SFN (stratifin)
- ATM (ATM serine/threonine kinase)
- VCAM1 (vascular cell adhesion molecule 1)
- KIR3DS1 (killer cell immunoglobulin like receptor, three Ig domains and short cytoplasmic tail 1)
- YWHAH (tyrosine 3-monooxygenase/tryptophan 5-monooxygenase activation protein eta)
- TRGV3 (T cell receptor gamma variable 3)
- ITGA4 (integrin subunit alpha 4)
- AP2A1 (adaptor related protein complex 2 subunit alpha 1)
- TERF2 (telomeric repeat binding factor 2)
- MXRA8 (matrix remodeling associated 8)
- CSNK2A1 (casein kinase 2 alpha 1)
- BRCA1 (BRCA1 DNA repair associated)
- ARHGEF4 (Rho guanine nucleotide exchange factor 4)
- GRB2 (growth factor receptor bound protein 2)
- NPM1 (nucleophosmin 1)
- YWHAQ (tyrosine 3-monooxygenase/tryptophan 5-monooxygenase activation protein theta)
- IGSF8 (immunoglobulin superfamily member 8)
- LILRB2 (leukocyte immunoglobulin like receptor B2)
- FN1 (fibronectin 1)
- YWHAB (tyrosine 3-monooxygenase/tryptophan 5-monooxygenase activation protein beta)
- SRC (SRC proto-oncogene, non-receptor tyrosine kinase)
- APP (amyloid beta precursor protein)
- STAT1 (signal transducer and activator of transcription 1)
- PFAS (phosphoribosylformylglycinamidine synthase)
- EP300 (EP300 lysine acetyltransferase)
- TERF1 (telomeric repeat binding factor 1)
- STAT3 (signal transducer and activator of transcription 3)
- CD8A (CD8 subunit alpha)
- YWHAZ (tyrosine 3-monooxygenase/tryptophan 5-monooxygenase activation protein zeta)
- YWHAE (tyrosine 3-monooxygenase/tryptophan 5-monooxygenase activation protein epsilon)
- BAG3 (BAG cochaperone 3)
- YWHAG (tyrosine 3-monooxygenase/tryptophan 5-monooxygenase activation protein gamma)

Set: Norovirus GII/Hu/JP/2000/GII.P12_GII.12/Saitama/KU16 VP1 (gene: VP1)
